Organism: Homo sapiens
Source: miEAA, miRPathDB GO Molecular function mature

microRNAs (1):
hsa-miR-607

microRNA set: 3-hydroxy-behenoyl-CoA dehydratase activity
